Organism: Sus scrofa
Source: Gene Ontology annotations
Aspect: biological process
Evidence codes: IBA biological aspect of ancestor; IEA electronic annotation

Genes annotated directly (5):
- LRRC8E (leucine rich repeat containing 8 VRAC subunit E): involved in, IEA
- SLC7A13 (solute carrier family 7 member 13): involved in, IEA
- SLC3A1 (solute carrier family 3 member 1): involved in, IEA
- LRRC8D (leucine rich repeat containing 8 VRAC subunit D): involved in, IBA; IEA
- SLC25A13 (solute carrier family 25 member 13): involved in, IBA; IEA

Genes annotated directly: involved in, IBA (4):
- SLC25A22 (solute carrier family 25 member 22)
- LRRC8B (leucine rich repeat containing 8 VRAC subunit B)
- SLC25A12 (solute carrier family 25 member 12)
- LRRC8A (leucine rich repeat containing 8 VRAC subunit A)

Further genes annotated to more specific terms (8):
- SLC1A1 (solute carrier family 1 member 1)
- SLC1A2 (solute carrier family 1 member 2)
- SLC1A3 (solute carrier family 1 member 3)
- SLC1A4 (solute carrier family 1 member 4)
- SLC1A5 (solute carrier family 1 member 5)
- SLC1A6 (solute carrier family 1 member 6)
- SLC1A7 (solute carrier family 1 member 7)
- UCP2 (uncoupling protein 2)

GO term: aspartate transmembrane transport
The process in which aspartate is transported across a lipid bilayer, from one side of a membrane to the other.
Identifier: GO:0015810
Parent terms: is a amino acid transmembrane transport; is a C4-dicarboxylate transport; is a acidic amino acid transport; is a nitrogen compound transport; is a carboxylic acid transmembrane transport
Child terms with annotated genes: D-aspartate transmembrane transport (2); L-aspartate transmembrane transport (11)
